Organism: Xenopus laevis
Source: Alliance of Genome Resources disease annotations
Further genes annotated only to more specific terms: 398
Evidence codes: IEA electronic annotation

Associated genes (3):
- fgfr2.L (fibroblast growth factor receptor 2 L homeolog): implicated via orthology, IEA based on FGFR2 (Hsa)
- fgfr2.S (fibroblast growth factor receptor 2 S homeolog): implicated via orthology, IEA based on FGFR2 (Hsa)
- tlr9.L (toll like receptor 9 L homeolog): implicated via orthology, IEA based on TLR9 (Hsa)

Disease: stomach disease
A gastrointestinal system disease that is located in the stomach.
Identifier: DOID:76
Synonyms: gastric disease; gastric diseases; gastropathy; stomach diseases; stomach disorder
Parent terms: is a gastrointestinal system disease
Child terms with annotated genes: autoimmune gastritis (2); Zollinger-Ellison syndrome (5); functional gastric disease (8); hiatus hernia (12); gastritis (9); Cronkhite-Canada syndrome (23); peptic ulcer disease (13); Stomach Neoplasms (356)
